amcinonide
Homo sapiens, DSigDB

Evidence: approved drug, PubChem bioassay activity

Targets (11):
- NR3C1 (nuclear receptor subfamily 3 group C member 1): Ratio Potency (uM) 0.0119856 uM
- NPSR1 (neuropeptide S receptor 1): Potency 3.9811 uM
- AR (androgen receptor): Potency 0.0106 uM
- GMNN (geminin DNA replication inhibitor): Potency 0.2593 uM
- HIF1A (hypoxia inducible factor 1 subunit alpha): Potency 0.0013 uM
- STAT1 (signal transducer and activator of transcription 1)
- IDH1 (isocitrate dehydrogenase (NADP(+)) 1): Potency 7.0795 uM; Potency 14.1254 uM
- ADAM17 (ADAM metallopeptidase domain 17)
- TDP1 (tyrosyl-DNA phosphodiesterase 1): Potency 2.3109 uM; Potency 4.6109 uM
- CFTR (CF transmembrane conductance regulator)
- MAP4K2 (mitogen-activated protein kinase kinase kinase kinase 2)
